abnormal channel response intensity
Mus musculus, Mouse Genome Informatics, Mammalian Phenotype annotations of single-gene genotypes

any change in the value for changes in the degree of de- or hyperpolarization or number of action potentials in response to a specific stimulus recorded from ion channels

Identifier: MP:0003486
Parent terms: is a abnormal channel response
Child terms with annotated genes: decreased channel response intensity (6)

Genes whose perturbation gives this phenotype (1):
- Il6st (interleukin 6 signal transducer): Il6st<tm1Thir>/Il6st<tm1Thir> PMID:17961593

Further genes annotated to more specific terms (6):
- Cacna1e (calcium channel, voltage-dependent, R type, alpha 1E subunit)
- Cacna2d1 (calcium channel, voltage-dependent, alpha2/delta subunit 1)
- Hcn2 (hyperpolarization-activated, cyclic nucleotide-gated K+ 2)
- Kcna5 (potassium voltage-gated channel, shaker-related subfamily, member 5)
- Kcnh6 (potassium voltage-gated channel, subfamily H (eag-related), member 6)
- Kcnt1 (potassium channel, subfamily T, member 1)
